NADP+ catabolic process
Gallus gallus, Gene Ontology annotations

The chemical reactions and pathways resulting in the breakdown of nicotinamide adenine dinucleotide phosphate (NADP+), a coenzyme that interconverts with its reduced form, NADPH, in many redox and biosynthetic reactions.

Identifier: GO:0006742
Synonyms: NADP (oxidized) catabolic process; NADP (oxidized) catabolism; NADP (reduced) catabolic process; NADP (reduced) catabolism; NADP breakdown; NADP catabolic process
Parent terms: is a purine nucleotide catabolic process; is a NADP+ metabolic process; is a pyridine nucleotide catabolic process
Aspect: biological process
Evidence codes: IBA biological aspect of ancestor; IEA electronic annotation

Genes annotated directly (1):
- NUDT12 (nudix hydrolase 12): involved in, IBA; IEA
